Disease: primary autosomal recessive microcephaly 24
Species: Xenopus laevis
Database: Alliance of Genome Resources disease annotations
Description: A primary autosomal recessive microcephaly that has material basis in homozygous mutation in the NUP37 gene on chromosome 12q23.
Identifier: DOID:0051035
Synonyms: MCPH24
Parent terms: is a autosomal recessive primary microcephaly
Evidence codes: IEA electronic annotation

Associated genes (1):
- nup37.L (nucleoporin 37kDa L homeolog): implicated via orthology, IEA based on NUP37 (Hsa)
